PMC4580625-pone.0138726.s006.xlsx-Immune Molecular modules-TBX21 Mod TBX21
Homo sapiens, Enrichr library Rummagene transcription factors

Study: PMC4580625
Set type: gene sets mined from supplementary tables of open-access papers
Resource: https://rummagene.com/

Genes (95):
ABCB1, ABHD17A, ADGRG1, ADGRG5, AJM1, ARPC5L, AUTS2, BFSP1, CACNA2D2, CAPN15, CD247, CEP78, CHST12, CLDND2, CLIC3, CTSW, DTHD1, ELOVL6, ENPP4, ENPP5, ERBB2, F2R, FASLG, FCRL6, GFI1,
GNPTAB, GZMA, GZMB, GZMH, HEATR9, HOPX, IL2RB, JAKMIP2, KLHDC4, KLRD1, LCN12, LIM2, LLGL2, MATK, MIB2, MMP23B, MNDA, MVD, MYBL1, NCALD, NCAM1, NCR1, NFATC2, NKG7, NMUR1,
NPC1, NPRL2, P3H4, PAFAH2, PDGFD, PDZD4, PHLDB2, PLEKHF1, PODN, POFUT4, PPP2R2B, PRF1, PRR5L, PRSS23, PTGDR, PTPN4, PYHIN1, RASSF1, RGS9, RUNX3, S1PR5, SAMD3, SBK1, SGSM1, SH2D1B,
SH2D2A, SLAMF7, SLC4A4, SOX13, SPON2, SSX2IP, ST8SIA6, SYTL2, TBC1D31, TBX21, TFDP2, TGFBR3, TOGARAM2, TOX, TRPV3, TSEN54, TTC38, UAP1, VANGL1, ZFPM1
